Phenotype: Abnormal vitamin B12 concentration
Species: Homo sapiens
Database: Human Phenotype Ontology gene annotations
Description: The concentration of vitamin B12 (or one of its metabolites) in the blood circulation is outside the limits of normal.
Identifier: HP:0004341
Synonyms: Abnormal serum cobalamin level; Abnormal vitamin B12 level; Abnormality of the vitamin B12 metabolism
Parent terms: is a Abnormal circulating vitamin B concentration
Child terms with annotated genes: Decreased circulating adenosylcobalamin concentration (10); Decreased circulating vitamin B12 concentration (11); Elevated circulating vitamin B12 concentration (3)

Genes with this phenotype in their diseases (5):
- CASP10 (caspase 10): Autoimmune lymphoproliferative syndrome (ORPHA:3261, occasional)
- CCND1 (cyclin D1): Multiple myeloma (ORPHA:29073, occasional)
- FAS (Fas cell surface death receptor): Autoimmune lymphoproliferative syndrome (ORPHA:3261, occasional)
- FASLG (Fas ligand): Autoimmune lymphoproliferative syndrome (ORPHA:3261, occasional)
- RNF13 (ring finger protein 13): RNF13-related severe early-onset epileptic encephalopathy (ORPHA:544503, occasional)

Genes in whose patients this phenotype was looked for and not seen (9):
- MMADHC : Homocystinuria-megaloblastic anemia cblD type (OMIM:620952, 0/1)
- TCN2 (transcobalamin 2): transcobalamin II deficiency (OMIM:275350, 0/2)
- MMAB : methylmalonic aciduria, cblB type (OMIM:251110, 0/1)
- MMAA : methylmalonic aciduria, cblA type (OMIM:251100, 0/1)
- MTR : methylcobalamin deficiency type cblG (OMIM:250940, 0/1)
- PRDX1 : methylmalonic aciduria and homocystinuria type cblC (OMIM:277400, 0/3)
- MMACHC : methylmalonic aciduria and homocystinuria type cblC (OMIM:277400, 0/3)
- MMUT (methylmalonyl-CoA mutase): methylmalonic aciduria due to methylmalonyl-CoA mutase deficiency (OMIM:251000, 0/1)
- BAG3 (BAG cochaperone 3): Charcot-Marie-Tooth disease axonal type 2JJ (OMIM:621095, 0/1)

Further genes annotated to more specific terms (20):
- AIRE (autoimmune regulator)
- CBLIF (cobalamin binding intrinsic factor)
- MMAA (metabolism of cobalamin associated A)
- MMAB (metabolism of cobalamin associated B)
- MTR (5-methyltetrahydrofolate-homocysteine methyltransferase)
- SLC19A1 (solute carrier family 19 member 1)
- ABCD1 (ATP binding cassette subfamily D member 1)
- CUBN (cubilin)
- PRDX1 (peroxiredoxin 1)
- GRM7 (glutamate metabotropic receptor 7)
- LMBRD1 (LMBR1 domain containing 1)
- GUCY2C (guanylate cyclase 2C)
- HLA-DQB1 (major histocompatibility complex, class II, DQ beta 1)
- ABCD4 (ATP binding cassette subfamily D member 4)
- HLA-DQA1 (major histocompatibility complex, class II, DQ alpha 1)
- MTHFD1 (methylenetetrahydrofolate dehydrogenase, cyclohydrolase and formyltetrahydrofolate synthetase 1)
- MMACHC (metabolism of cobalamin associated C)
- MTRR (5-methyltetrahydrofolate-homocysteine methyltransferase reductase)
- MMADHC (metabolism of cobalamin associated D)
- AMN (amnion associated transmembrane protein)
